Organism: Mus musculus
Source: Enrichr library MGI Mammalian Phenotype 2017
Set type: genes associated with a phenotype

Genes (28):
Was Map4k1 HLA-DQB1 Cd74 Flt3 Batf3 Flt3l Ifng Marchf1 Sema4a Il13 Lilrb4a Syk Fcer1g Tnfrsf11b Map3k14 Psmb8 Tnfsf4 Hsp90aa1 Tap1 Fcgr2b Tapbp Il6st Pdcd1lg2 Cd1d1
Map3k8 Cd68 Ctse

Gene list: MP:0002455 abnormal dendritic cell antigen presentation
